# Semaphorins (SEMA)

Organism: Homo sapiens
Source: HGNC gene groups

Semaphorins are a class of secreted and membrane proteins that act as axonal growth cone guidance molecules. They primarily act as short-range inhibitory signals and signal through multimeric receptor complexes.

Members (20):
- SEMA3A (semaphorin 3A)
- SEMA3B (semaphorin 3B)
- SEMA3C (semaphorin 3C)
- SEMA3D (semaphorin 3D)
- SEMA3E (semaphorin 3E)
- SEMA3F (semaphorin 3F)
- SEMA3G (semaphorin 3G)
- SEMA4A (semaphorin 4A)
- SEMA4B (semaphorin 4B)
- SEMA4C (semaphorin 4C)
- SEMA4D (semaphorin 4D)
- SEMA4F (ssemaphorin 4F)
- SEMA4G (semaphorin 4G)
- SEMA5A (semaphorin 5A)
- SEMA5B (semaphorin 5B)
- SEMA6A (semaphorin 6A)
- SEMA6B (semaphorin 6B)
- SEMA6C (semaphorin 6C)
- SEMA6D (semaphorin 6D)
- SEMA7A (semaphorin 7A (JohnMiltonHagen blood group))

Identifier: HGNC group 736
